Disease: congenital toxoplasmosis
Species: Xenopus tropicalis
Database: Alliance of Genome Resources disease annotations
Description: A toxoplasmosis that involves a reactivated infection of the mother transmitted to the fetus during pregnancy. Spontaneous abortion and stillbirth may occur.
Identifier: DOID:13336
Synonyms: Congenital Toxoplasma gondii Infection; Congenital Toxoplasma Infection; congenital toxoplasma infections; congenital toxoplasmoses; Fetal Toxoplasmoses; Fetal Toxoplasmosis
Parent terms: is a physical disorder; is a Central Nervous System Protozoal Infections; is a Infant, Newborn, Diseases; is a toxoplasmosis
Evidence codes: IEA electronic annotation

Associated genes (1):
- mhc2-daa (major histocompatibility complex, class II, DA alpha): implicated via orthology, IEA based on HLA-DQA1 (Hsa)
